# NCOR1 (nuclear receptor corepressor 1)

Organism: Homo sapiens
Source: TFLink, small-scale evidence

Targets (33):
- ABCB11 (ATP binding cassette subfamily B member 11): inferred by curator [IntAct_via_DoRothEA]; PMID 25675114, 24234451
- ACP3 (acid phosphatase 3): chromatin immunoprecipitation assay, inferred by curator [GTRD, IntAct_via_DoRothEA]; PMID 23518348, 27924024, 24234451
- AR (androgen receptor): inferred by curator [TRRUST]; PMID 21720703, 29087512, 16373395
- AZGP1 (alpha-2-glycoprotein 1, zinc-binding): inferred by curator [IntAct_via_DoRothEA]; PMID 23518348, 24234451
- DBI (diazepam binding inhibitor, acyl-CoA binding protein): chromatin immunoprecipitation assay, inferred by curator [GTRD, IntAct_via_DoRothEA]; PMID 23518348, 27924024, 24234451
- DDT (D-dopachrome tautomerase): inferred by curator [IntAct_via_DoRothEA]; PMID 23518348, 24234451
- DHCR24 (24-dehydrocholesterol reductase): chromatin immunoprecipitation assay, inferred by curator [GTRD, IntAct_via_DoRothEA]; PMID 23518348, 27924024, 24234451
- ESR1 (estrogen receptor 1): chromatin immunoprecipitation assay, inferred by curator [GTRD, TRRUST]; PMID 20101232, 29087512, 27924024
- FASN (fatty acid synthase): chromatin immunoprecipitation assay, inferred by curator [GTRD, IntAct_via_DoRothEA]; PMID 27924024, 24234451, 26120082
- FXYD3 (FXYD domain containing ion transport regulator 3): chromatin immunoprecipitation assay, inferred by curator [GTRD, IntAct_via_DoRothEA]; PMID 23518348, 27924024, 24234451
- G0S2 (G0/G1 switch 2): inferred by curator [TRRUST]; PMID 23098689, 29087512
- HK1 (hexokinase 1): chromatin immunoprecipitation assay, inferred by curator [GTRD, IntAct_via_DoRothEA]; PMID 27924024, 24234451, 26120082
- IGF1 (insulin like growth factor 1): chromatin immunoprecipitation assay, inferred by curator [GTRD, TRRUST]; PMID 29087512, 18193094, 27924024
- IGFBP3 (insulin like growth factor binding protein 3): chromatin immunoprecipitation assay, inferred by curator [GTRD, IntAct_via_DoRothEA, TRRUST]; PMID 24234451, 23098689, 23518348, 27924024, 29087512
- KLK3 (kallikrein related peptidase 3): inferred by curator [IntAct_via_DoRothEA]; PMID 23518348, 24234451
- MME (membrane metalloendopeptidase): chromatin immunoprecipitation assay, inferred by curator [GTRD, IntAct_via_DoRothEA]; PMID 23518348, 27924024, 24234451
- MT1X (metallothionein 1X): chromatin immunoprecipitation assay, inferred by curator [GTRD, IntAct_via_DoRothEA]; PMID 23518348, 27924024, 24234451
- NDRG1 (N-myc downstream regulated 1): chromatin immunoprecipitation assay, inferred by curator [GTRD, IntAct_via_DoRothEA]; PMID 23518348, 27924024, 24234451
- NKX3-1 (NK3 homeobox 1): inferred by curator [IntAct_via_DoRothEA]; PMID 23518348, 24234451
- PDE9A (phosphodiesterase 9A): chromatin immunoprecipitation assay, inferred by curator [GTRD, IntAct_via_DoRothEA]; PMID 23518348, 27924024, 24234451
- PFKFB1 (6-phosphofructo-2-kinase/fructose-2,6-biphosphatase 1): chromatin immunoprecipitation assay, inferred by curator [GTRD, IntAct_via_DoRothEA]; PMID 27924024, 24234451, 26120082
- PMEPA1 (prostate transmembrane protein, androgen induced 1): chromatin immunoprecipitation assay, inferred by curator [GTRD, IntAct_via_DoRothEA]; PMID 23518348, 27924024, 24234451
- PPARG (peroxisome proliferator activated receptor gamma): chromatin immunoprecipitation assay, inferred by curator [GTRD, TRRUST]; PMID 29087512, 27924024, 20462215
- PRKCD (protein kinase C delta): chromatin immunoprecipitation assay, inferred by curator [GTRD, IntAct_via_DoRothEA]; PMID 23518348, 27924024, 24234451
- RELA (RELA proto-oncogene, NF-kB subunit): chromatin immunoprecipitation assay, inferred by curator [GTRD, IntAct_via_DoRothEA]; PMID 27924024, 24234451, 25609694
- SCAP (SREBF chaperone): chromatin immunoprecipitation assay, inferred by curator [GTRD, IntAct_via_DoRothEA]; PMID 23518348, 27924024, 24234451
- SNAI2 (snail family transcriptional repressor 2): chromatin immunoprecipitation assay, inferred by curator [GTRD, TRRUST]; PMID 29087512, 27924024, 18588516
- SORD (sorbitol dehydrogenase): inferred by curator [IntAct_via_DoRothEA]; PMID 23518348, 24234451
- SREBF1 (sterol regulatory element binding transcription factor 1): chromatin immunoprecipitation assay, inferred by curator [GTRD, IntAct_via_DoRothEA, ReMap]; PMID 29126285, 27924024, 24234451, 26120082
- STEAP2 (STEAP2 metalloreductase): chromatin immunoprecipitation assay, inferred by curator [GTRD, IntAct_via_DoRothEA]; PMID 23518348, 27924024, 24234451
- STK39 (serine/threonine kinase 39): inferred by curator [IntAct_via_DoRothEA]; PMID 23518348, 24234451
- UGT2B15 (UDP glucuronosyltransferase family 2 member B15): chromatin immunoprecipitation assay, inferred by curator [GTRD, IntAct_via_DoRothEA]; PMID 26175416, 27924024, 24234451
- UGT2B17 (UDP glucuronosyltransferase family 2 member B17): inferred by curator [IntAct_via_DoRothEA]; PMID 26175416, 24234451
